Organism: Mus musculus
Source: miEAA, SM2miR mature

microRNAs (73):
mmu-let-7a-1-3p, mmu-miR-101b-3p, mmu-miR-107-3p, mmu-miR-1192, mmu-miR-122-5p, mmu-miR-125b-5p, mmu-miR-126a-3p, mmu-miR-133a-5p, mmu-miR-136-3p, mmu-miR-141-3p, mmu-miR-142a-5p, mmu-miR-144-3p, mmu-miR-16-5p, mmu-miR-17-3p, mmu-miR-17-5p, mmu-miR-181a-5p, mmu-miR-181d-5p, mmu-miR-186-3p, mmu-miR-18a-3p, mmu-miR-191-3p, mmu-miR-199a-5p, mmu-miR-200c-3p, mmu-miR-203-3p, mmu-miR-206-3p, mmu-miR-208a-3p,
mmu-miR-212-3p, mmu-miR-214-3p, mmu-miR-27b-5p, mmu-miR-28a-3p, mmu-miR-291a-5p, mmu-miR-291b-5p, mmu-miR-299a-5p, mmu-miR-29a-3p, mmu-miR-320-3p, mmu-miR-323-3p, mmu-miR-326-3p, mmu-miR-330-3p, mmu-miR-335-5p, mmu-miR-337-3p, mmu-miR-346-5p, mmu-miR-377-3p, mmu-miR-381-3p, mmu-miR-383-5p, mmu-miR-425-3p, mmu-miR-451a, mmu-miR-452-5p, mmu-miR-466c-5p, mmu-miR-466e-5p, mmu-miR-466f-3p, mmu-miR-466i-3p,
mmu-miR-467b-3p, mmu-miR-500-3p, mmu-miR-540-3p, mmu-miR-669e-5p, mmu-miR-671-5p, mmu-miR-675-3p, mmu-miR-686, mmu-miR-688, mmu-miR-690, mmu-miR-691, mmu-miR-700-3p, mmu-miR-701-5p, mmu-miR-706, mmu-miR-709, mmu-miR-743a-3p, mmu-miR-743b-5p, mmu-miR-744-5p, mmu-miR-763, mmu-miR-871-5p, mmu-miR-874-3p, mmu-miR-881-3p, mmu-miR-881-5p, mmu-miR-92a-2-5p

microRNA set: Tert-butyl hydroperoxide (t-BHP)
